PD226450
Homo sapiens, Probes & Drugs

Targets (6):
- HSF1 (heat shock transcription factor 1): cellular pActivity 4.46
- KDM4E (lysine demethylase 4E): biochemical pActivity 4.45
- MAPT (microtubule associated protein tau): biochemical pActivity 4.75
- PIKFYVE (phosphoinositide kinase, FYVE-type zinc finger containing): biochemical pActivity 5.36
- RORC (RAR related orphan receptor C): biochemical pActivity 4.95
- USP2 (ubiquitin specific peptidase 2): biochemical pActivity 5.5
